Organism: Homo sapiens
Source: Probes & Drugs

Targets (6):
- FFP: biochemical pActivity 4.2
- KMT2A (lysine methyltransferase 2A): biochemical pActivity 4.88
- MEN1 (menin 1): biochemical pActivity 4.88
- POLB (DNA polymerase beta): biochemical pActivity 4.45
- RORC (RAR related orphan receptor C): biochemical pActivity 4.68
- TGR: biochemical pActivity 4.4

Compound: PD226901
